GOBP_POSITIVE_REGULATION_OF_PROTEIN_DEUBIQUITINATION
Homo sapiens, MSigDB 2026.2.Hs, GO biological process

positive regulation of protein deubiquitination

Exact source: GO:1903003

Members (6):
FAM170A, NOP53, TANK, TNIP1, VCP, ZC3H12A
